positive regulation of Schwann cell proliferation
Mus musculus, Gene Ontology annotations

Any process that increases the frequency or rate of the multiplication or reproduction of Schwann cells, resulting in the expansion of their population. Schwann cells are a type of glial cell in the peripheral nervous system.

Identifier: GO:0010625
Parent terms: is a regulation of Schwann cell proliferation; is a positive regulation of glial cell proliferation
Regulates: positively regulates Schwann cell proliferation
Aspect: biological process
Evidence codes: IMP mutant phenotype; ISO sequence orthology

Genes annotated directly (4):
- Fgf9 (fibroblast growth factor 9): involved in, ISO
- Runx2 (runt related transcription factor 2): involved in, ISO
- Nrg1 (neuregulin 1): involved in, ISO
- Gfap (glial fibrillary acidic protein): acts upstream of or within, IMP (positively regulates Schwann cell proliferation) PMID:16988027
